Notch signaling pathway (GO:0007219)
Caenorhabditis elegans, WormEnrichr library Coexpression Predicted GO Biological Process 2018

Set type: genes predicted for the term from their co-expression with genes already linked to it

Genes (91):
lin-53, tlk-1, mec-15, capg-2, cup-5, bub-3, slx-1, mes-4, cdk-1, cyy-1, mis-12, mcm-4, gfl-1, npp-10, sut-6, lmn-1, wdr-5.1, nasp-2, imp-1, dsh-2, tftc-3, isw-1, pash-1, ddx-17, meg-2,
apr-1, efl-1, rfc-3, rnr-2, hcf-1, lag-1, hst-6, pri-1, T07F8.4, lin-35, cdl-1, patr-1, pigv-1, cfp-1, cyb-1, mcm-10, pcn-1, lex-1, ari-1.4, flh-1, sur-2, pap-1, ify-1, mes-1, gld-3,
ndc-80, ergo-1, rnr-1, pig-1, tba-1, act-2, ifet-1, npp-19, plk-1, bath-42, dscc-1, swsn-2.2, ani-1, ubq-1, zipt-2.4, tbp-1, icp-1, npp-8, fzy-1, him-17, tdp-1, spt-16, tbg-1, zen-4, slc-17.2,
ctf-4, mcm-7, rsa-1, tim-1, hel-1, rpa-1, prp-19, fbxl-2, kle-2, hsr-9, mig-5, tsp-12, ulp-2, gon-4, mrg-1, hcp-6
